# gsto1

Organism: Homo sapiens
Source: Harmonizome dataset GeneRIF Biological Term Annotations
Set type: biological term
Association: gene-biological term associations from literature-supported statements describing functions of genes
Measurement: association by literature curation

glutathione S-transferase omega 1. The protein encoded by this gene is an omega class glutathione S-transferase (GST) with glutathione-dependent thiol transferase and dehydroascorbate reductase activities. GSTs are involved in the metabolism of xenobiotics and carcinogens. The encoded protein acts as a homodimer and is found in the cytoplasm. Three transcript variants encoding different isoforms have been found for this gene. [provided by RefSeq, Jul 2010] (NCBI Entrez Gene Database, 9446)

Genes (10):
GSTT1 GSTO2 GSTA1 GSTO1 MTHFR GSTA2 GSTM2 CYP2E1 GSTZ1 TIAM1
